Compound: carvedilol
Species: Rattus norvegicus
Database: DrugCentral

Targets (5):
- Htr1a (5-hydroxytryptamine receptor 1A): pKi 8.5; gpcr
- Adrb1 (adrenoceptor beta 1): pKi 9.09; gpcr
- Adra1b (adrenoceptor alpha 1B): pKi 8.706; gpcr
- Adra1a (adrenoceptor alpha 1A): pIC50 8.11; gpcr
- Htr1b (5-hydroxytryptamine receptor 1B): pKi 6.23; gpcr
